REACTOME_COLLAGEN_BIOSYNTHESIS_AND_MODIFYING_ENZYMES
Mus musculus, MSigDB 2026.2.Mm, Reactome pathways

Collagen biosynthesis and modifying enzymes

Exact source: R-MMU-1650814

Members (61):
- Adamts14 (ADAM metallopeptidase with thrombospondin type 1 motif 14)
- Adamts2 (ADAM metallopeptidase with thrombospondin type 1 motif 2)
- Adamts3 (ADAM metallopeptidase with thrombospondin type 1 motif 3)
- Bmp1 (bone morphogenetic protein 1)
- Col10a1 (collagen, type X, alpha 1)
- Col11a1 (collagen, type XI, alpha 1)
- Col11a2 (collagen, type XI, alpha 2)
- Col12a1 (collagen, type XII, alpha 1)
- Col13a1 (collagen, type XIII, alpha 1)
- Col14a1 (collagen, type XIV, alpha 1)
- Col15a1 (collagen, type XV, alpha 1)
- Col16a1 (collagen, type XVI, alpha 1)
- Col17a1 (collagen, type XVII, alpha 1)
- Col18a1 (collagen, type XVIII, alpha 1)
- Col19a1 (collagen, type XIX, alpha 1)
- Col1a2 (collagen, type I, alpha 2)
- Col20a1 (collagen, type XX, alpha 1)
- Col22a1 (collagen, type XXII, alpha 1)
- Col23a1 (collagen, type XXIII, alpha 1)
- Col24a1 (collagen, type XXIV, alpha 1)
- Col25a1 (collagen, type XXV, alpha 1)
- Col26a1 (collagen, type XXVI, alpha 1)
- Col27a1 (collagen, type XXVII, alpha 1)
- Col28a1 (collagen, type XXVIII, alpha 1)
- Col2a1 (collagen, type II, alpha 1)
- Col3a1 (collagen, type III, alpha 1)
- Col4a1 (collagen, type IV, alpha 1)
- Col4a2 (collagen, type IV, alpha 2)
- Col4a4 (collagen, type IV, alpha 4)
- Col4a5 (collagen, type IV, alpha 5)
- Col4a6 (collagen, type IV, alpha 6)
- Col5a1 (collagen, type V, alpha 1)
- Col5a2 (collagen, type V, alpha 2)
- Col5a3 (collagen, type V, alpha 3)
- Col6a1 (collagen, type VI, alpha 1)
- Col6a2 (collagen, type VI, alpha 2)
- Col6a3 (collagen, type VI, alpha 3)
- Col6a5 (collagen, type VI, alpha 5)
- Col6a6 (collagen, type VI, alpha 6)
- Col7a1 (collagen, type VII, alpha 1)
- Col8a1 (collagen, type VIII, alpha 1)
- Col8a2 (collagen, type VIII, alpha 2)
- Col9a1 (collagen, type IX, alpha 1)
- Col9a2 (collagen, type IX, alpha 2)
- Col9a3 (collagen, type IX, alpha 3)
- Colgalt1 (collagen beta(1-O)galactosyltransferase 1)
- Colgalt2 (collagen beta(1-O)galactosyltransferase 2)
- Crtap (cartilage associated protein)
- P3h1 (prolyl 3-hydroxylase 1)
- P3h2 (prolyl 3-hydroxylase 2)
- P3h3 (prolyl 3-hydroxylase 3)
- P4hb (prolyl 4-hydroxylase, beta polypeptide)
- Pcolce (procollagen C-endopeptidase enhancer protein)
- Pcolce2 (procollagen C-endopeptidase enhancer 2)
- Plod1 (procollagen-lysine, 2-oxoglutarate 5-dioxygenase 1)
- Plod2 (procollagen lysine, 2-oxoglutarate 5-dioxygenase 2)
- Plod3 (procollagen-lysine, 2-oxoglutarate 5-dioxygenase 3)
- Ppib (peptidylprolyl isomerase B)
- Serpinh1 (serine (or cysteine) peptidase inhibitor, clade H, member 1)
- Tll1 (tolloid-like)
- Tll2 (tolloid-like 2)
